GOBP_REGULATION_OF_VERY_LOW_DENSITY_LIPOPROTEIN_PARTICLE_REMODELING
Mus musculus, MSigDB 2026.2.Mm, GO biological process

regulation of very-low-density lipoprotein particle remodeling

Exact source: GO:0010901

Members (9):
- Angptl3 (angiopoietin-like 3)
- Angptl4 (angiopoietin-like 4)
- Apoa1 (apolipoprotein A-I)
- Apoa2 (apolipoprotein A-II)
- Apoa5 (apolipoprotein A-V)
- Apoc2 (apolipoprotein C2)
- Apoc3 (apolipoprotein C-III)
- Gpihbp1 (GPI-anchored HDL-binding protein 1)
- Nr1h4 (nuclear receptor subfamily 1, group H, member 4)
